Gene set: PMC9647903-13100 2022 279 MOESM9 ESM.xls-Human KRAB-ZFPs-Information Of All Human KRAB-ZFP Genes ZKSCAN7
Species: Homo sapiens
Database: Enrichr library Rummagene transcription factors
Study: PMC9647903
Set type: gene sets mined from supplementary tables of open-access papers
Resource: https://rummagene.com/

Genes (161):
KRABD5, POGK, PRDM7, PRDM9, RBAK, SSX1, SSX2, SSX2B, SSX3, SSX4, SSX4B, SSX5, SSX6P, SSX7, SSX8P, SSX9P, ZFP1, ZFP14, ZFP28, ZFP30, ZFP37, ZFP57, ZFP69, ZFP82, ZFP90,
ZIK1, ZKSCAN1, ZKSCAN2, ZKSCAN3, ZKSCAN4, ZKSCAN5, ZKSCAN7, ZKSCAN8, ZNF107, ZNF112, ZNF117, ZNF12, ZNF121, ZNF124, ZNF136, ZNF160, ZNF169, ZNF18, ZNF180, ZNF182, ZNF184, ZNF189, ZNF2, ZNF202, ZNF205,
ZNF208, ZNF212, ZNF213, ZNF221, ZNF235, ZNF248, ZNF25, ZNF250, ZNF251, ZNF263, ZNF266, ZNF267, ZNF268, ZNF274, ZNF275, ZNF282, ZNF284, ZNF286A, ZNF286B, ZNF287, ZNF3, ZNF317, ZNF324, ZNF324B, ZNF333,
ZNF334, ZNF347, ZNF354A, ZNF354B, ZNF354C, ZNF382, ZNF383, ZNF394, ZNF398, ZNF418, ZNF419, ZNF420, ZNF426, ZNF429, ZNF431, ZNF436, ZNF445, ZNF446, ZNF45, ZNF454, ZNF471, ZNF473, ZNF483, ZNF484, ZNF486,
ZNF490, ZNF493, ZNF496, ZNF506, ZNF551, ZNF557, ZNF558, ZNF561, ZNF562, ZNF566, ZNF569, ZNF582, ZNF583, ZNF585A, ZNF585B, ZNF595, ZNF597, ZNF600, ZNF605, ZNF606, ZNF607, ZNF641, ZNF665, ZNF667, ZNF670,
ZNF679, ZNF688, ZNF689, ZNF7, ZNF707, ZNF708, ZNF709, ZNF716, ZNF718, ZNF722, ZNF726, ZNF728, ZNF729, ZNF732, ZNF735, ZNF746, ZNF764, ZNF773, ZNF777, ZNF780A, ZNF780B, ZNF786, ZNF790, ZNF791, ZNF8,
ZNF836, ZNF841, ZNF846, ZNF852, ZNF878, ZNF879, ZNF880, ZNF90, ZNF91, ZNF99, ZSCAN25
